Organism: Mus musculus
Source: miEAA, GO Annotations indirect mature

microRNAs (9):
- mmu-miR-106a-5p
- mmu-miR-135a-5p
- mmu-miR-15a-5p
- mmu-miR-16-5p
- mmu-miR-17-5p
- mmu-miR-200b-3p
- mmu-miR-20a-5p
- mmu-miR-541-5p
- mmu-miR-9-5p

microRNA set: smooth endoplasmic reticulum calcium ion homeostasis (GO:0051563)
